NANOS2 (Homo sapiens): relations recorded in curated interaction databases

NANOS2 interacts with BTG3 (IntAct/BioGRID) [PMID 28514442, 33961781]; CCNDBP1 (IntAct/BioGRID) [PMID 25416956, 31515488]; CNOT1 (IntAct/BioGRID) [PMID 24736845, 28514442, 33961781]; CNOT10 (IntAct/BioGRID) [PMID 28514442, 33961781]; CNOT11 (IntAct/BioGRID) [PMID 28514442, 33961781]; CNOT2 (IntAct/BioGRID) [PMID 28514442, 33961781]; CNOT3 (IntAct/BioGRID) [PMID 24736845, 28514442, 33961781]; CNOT6 (IntAct/BioGRID) [PMID 28514442, 33961781]; CNOT6L (IntAct/BioGRID) [PMID 28514442, 33961781]; CNOT7 (IntAct/BioGRID) [PMID 28514442, 33961781]; CNOT8 (IntAct/BioGRID) [PMID 28514442, 33961781]; CNOT9 (IntAct/BioGRID) [PMID 28514442, 33961781]; FHL2 (IntAct/BioGRID) [PMID 28514442, 33961781]; GPBP1L1 (IntAct/BioGRID) [PMID 28514442, 33961781]; IL36A (IntAct/BioGRID) [PMID 28514442, 33961781]; MAGEA12 (IntAct/BioGRID) [PMID 25416956, 31515488, 32296183]; MAP4K4 (IntAct/BioGRID) [PMID 28514442, 33961781]; MINK1 (IntAct/BioGRID) [PMID 28514442, 33961781]; OBI1 (BioGRID) [PMID 33961781]; S100A10 (IntAct/BioGRID) [PMID 32296183]; SIAH1 (BioGRID) [PMID 30269240]; TNKS1BP1 (IntAct/BioGRID) [PMID 28514442, 33961781]; TNKS2 (IntAct/BioGRID) [PMID 28514442, 33961781]; TOB2 (IntAct/BioGRID) [PMID 28514442, 33961781].